Organism: Gallus gallus
Source: Gene Ontology annotations
Aspect: biological process
Evidence codes: IEA electronic annotation

Genes annotated directly: involved in, IEA (12):
- CASR (calcium sensing receptor)
- GABRA5 (gamma-aminobutyric acid type A receptor alpha5 subunit)
- GABRR1 (gamma-aminobutyric acid type A receptor rho1 subunit)
- GLRA1 (glycine receptor alpha 1)
- GRIA4 (glutamate ionotropic receptor AMPA type subunit 4)
- GRIK3 (glutamate ionotropic receptor kainate type subunit 3)
- GRIK4 (glutamate ionotropic receptor kainate type subunit 4)
- GRIN2B (glutamate ionotropic receptor NMDA type subunit 2B)
- GRIN3B (glutamate ionotropic receptor NMDA type subunit 3B)
- HTR3A (5-hydroxytryptamine receptor 3A)
- KCNJ11 (potassium inwardly rectifying channel subfamily J member 11)
- KCNJ8 (Potassium inwardly rectifying channel subfamily J member 8)

GO term: regulation of presynaptic membrane potential
Any process that modulates the potential difference across a presynaptic membrane.
Identifier: GO:0099505
Synonyms: regulation of pre-synaptic membrane potential
Parent terms: is a regulation of membrane potential
